Organism: Homo sapiens
Source: Harmonizome dataset CCLE Cell Line Gene Mutation Profiles
Set type: cell line
Association: gene-cell line associations by mutation of gene in cell line
Measurement: gene mutation by hybrid capture sequencing

Genes (129):
- ADAM17 (ADAM metallopeptidase domain 17)
- ADAM28 (ADAM metallopeptidase domain 28)
- ADAMTSL3 (ADAMTS like 3)
- ADGRB3 (adhesion G protein-coupled receptor B3)
- ADGRG4 (adhesion G protein-coupled receptor G4)
- AKAP12 (A-kinase anchoring protein 12)
- AKT1 (AKT serine/threonine kinase 1)
- ALK (ALK receptor tyrosine kinase)
- ALPK1 (alpha kinase 1)
- ALPK2 (alpha kinase 2)
- ARHGEF12 (Rho guanine nucleotide exchange factor 12)
- ASH2L (ASH2 like, histone lysine methyltransferase complex subunit)
- ASPH (aspartate beta-hydroxylase)
- ATM (ATM serine/threonine kinase)
- ATR (ATR checkpoint kinase)
- BAG4 (BAG cochaperone 4)
- BCR (BCR activator of RhoGEF and GTPase)
- BMP4 (bone morphogenetic protein 4)
- BRAF (B-Raf proto-oncogene, serine/threonine kinase)
- CASP7 (caspase 7)
- CCDC50 (coiled-coil domain containing 50)
- CCNT1 (cyclin T1)
- CDC42BPA (CDC42 binding protein kinase alpha)
- CDK11B (cyclin dependent kinase 11B)
- CEP43 (centrosomal protein 43)
- CHD1 (chromodomain helicase DNA binding protein 1)
- CLK4 (CDC like kinase 4)
- CLTCL1 (clathrin heavy chain like 1)
- CNTN5 (contactin 5)
- CNTRL (centriolin)
- CREB3L2 (cAMP responsive element binding protein 3 like 2)
- CREBBP (CREB binding lysine acetyltransferase)
- CSMD3 (CUB and Sushi multiple domains 3)
- CSNK2A1 (casein kinase 2 alpha 1)
- CTNNA2 (catenin alpha 2)
- DACH1 (dachshund family transcription factor 1)
- DDR2 (discoidin domain receptor tyrosine kinase 2)
- DDX6 (DEAD-box helicase 6)
- DGKB (diacylglycerol kinase beta)
- DNAH8 (dynein axonemal heavy chain 8)
- DOCK3 (dedicator of cytokinesis 3)
- EDN1 (endothelin 1)
- EIF2AK4 (eukaryotic translation initiation factor 2 alpha kinase 4)
- EPHA6 (EPH receptor A6)
- ERC1 (ELKS/RAB6-interacting/CAST family member 1)
- ERCC6 (ERCC excision repair 6, chromatin remodeling factor)
- ETV1 (ETS variant transcription factor 1)
- FBLN5 (fibulin 5)
- FBN1 (fibrillin 1)
- FGFR3 (fibroblast growth factor receptor 3)
- FLI1 (Fli-1 proto-oncogene, ETS transcription factor)
- FN1 (fibronectin 1)
- GCNT2 (glucosaminyl (N-acetyl) transferase 2 (I blood group))
- GRIA3 (glutamate ionotropic receptor AMPA type subunit 3)
- GUCY2C (guanylate cyclase 2C)
- HECW1 (HECT, C2 and WW domain containing E3 ubiquitin protein ligase 1)
- HEPH (hephaestin)
- HNRNPA2B1 (heterogeneous nuclear ribonucleoprotein A2/B1)
- IGFBP5 (insulin like growth factor binding protein 5)
- IL2 (interleukin 2)
- ILK (integrin linked kinase)
- INHBA (inhibin subunit beta A)
- ITGA10 (integrin subunit alpha 10)
- ITPR2 (inositol 1,4,5-trisphosphate receptor type 2)
- KSR2 (kinase suppressor of ras 2)
- LAMA1 (laminin subunit alpha 1)
- MAF (MAF bZIP transcription factor)
- MAML3 (mastermind like transcriptional coactivator 3)
- MAP3K1 (mitogen-activated protein kinase kinase kinase 1)
- MAP3K14 (mitogen-activated protein kinase kinase kinase 14)
- MAPK9 (mitogen-activated protein kinase 9)
- MAPKAPK3 (MAPK activated protein kinase 3)
- MAPKBP1 (mitogen-activated protein kinase binding protein 1)
- MCF2 (MCF.2 cell line derived transforming sequence)
- MECOM (MDS1 and EVI1 complex locus)
- MGA (MAX dimerization protein MGA)
- MPL (MPL proto-oncogene, thrombopoietin receptor)
- MYC (MYC proto-oncogene, bHLH transcription factor)
- MYT1 (myelin transcription factor 1)
- N4BP2 (NEDD4 binding protein 2)
- NACA (nascent polypeptide associated complex subunit alpha)
- NCAM1 (neural cell adhesion molecule 1)
- NCOA3 (nuclear receptor coactivator 3)
- NEDD8 (NEDD8 ubiquitin like modifier)
- NIN (ninein)
- NOTCH4 (notch receptor 4)
- NPR1 (natriuretic peptide receptor 1)
- NR1H2 (nuclear receptor subfamily 1 group H member 2)
- NRAS (NRAS proto-oncogene, GTPase)
- NUMA1 (nuclear mitotic apparatus protein 1)
- NUP153 (nucleoporin 153)
- OBSCN (obscurin, cytoskeletal calmodulin and titin-interacting RhoGEF)
- PAK5 (p21 (RAC1) activated kinase 5)
- PAX3 (paired box 3)
- PAXIP1 (PAX interacting protein 1)
- PDE4DIP (phosphodiesterase 4D interacting protein)
- PDZRN4 (PDZ domain containing ring finger 4)
- PKN2 (protein kinase N2)
- PRKCH (protein kinase C eta)
- PRKDC (protein kinase, DNA-activated, catalytic subunit)
- PRP4K (pre-mRNA processing factor kinase PRP4K)
- RAF1 (Raf-1 proto-oncogene, serine/threonine kinase)
- RB1 (RB transcriptional corepressor 1)
- RIMS2 (regulating synaptic membrane exocytosis 2)
- ROBO1 (roundabout guidance receptor 1)
- ROBO2 (roundabout guidance receptor 2)
- RPS6KA5 (ribosomal protein S6 kinase A5)
- RPS6KL1 (ribosomal protein S6 kinase like 1)
- SERPINB4 (serpin family B member 4)
- SGK2 (serum/glucocorticoid regulated kinase 2)
- SPEN (spen family transcriptional repressor)
- STAT1 (signal transducer and activator of transcription 1)
- STK25 (serine/threonine kinase 25)
- STK31 (serine/threonine kinase 31)
- STRADA (STE20 related adaptor alpha)
- TLK1 (tousled like kinase 1)
- TMEM123 (transmembrane protein 123)
- TMPO (thymopoietin)
- TNRC6B (trinucleotide repeat containing adaptor 6B)
- TP53 (tumor protein p53)
- TP63 (tumor protein p63)
- TRIM33 (tripartite motif containing 33)
- TRIP11 (thyroid hormone receptor interactor 11)
- TRPS1 (transcriptional repressor GATA binding 1)
- TTBK1 (tau tubulin kinase 1)
- TTBK2 (tau tubulin kinase 2)
- TTN (titin)
- VEGFC (vascular endothelial growth factor C)
- ZFYVE9 (zinc finger FYVE-type containing 9)

Gene list: NCIH2087
